Disease: craniofrontonasal syndrome
Species: Homo sapiens
Database: GenCC gene-disease validity submissions
Identifier: MONDO:0010570

Genes (1):
- EFNB1 (ephrin B1): definitive (x-linked, Ambry Genetics); definitive (x-linked, ClinGen) PMID:12919674 PMID:15037550; strong (x-linked, Genomics England PanelApp); strong (x-linked, Labcorp Genetics (formerly Invitae)) PMID:15166289 PMID:15959873; 2 more
